GO term: regulation of CAMKK-AMPK signaling cascade
Species: Mus musculus
Database: Gene Ontology annotations
Description: Any process that modulates the frequency, rate or extent of CAMKK-AMPK signaling cascade.
Identifier: GO:1905289
Parent terms: is a regulation of calcium-mediated signaling
Regulates: regulates CAMKK-AMPK signaling cascade
Child terms with annotated genes: negative regulation of CAMKK-AMPK signaling cascade (1); positive regulation of CAMKK-AMPK signaling cascade (4)
Aspect: biological process
Evidence codes: IBA biological aspect of ancestor; IEA electronic annotation; ISO sequence orthology

Genes annotated directly (3):
- Htt (huntingtin): involved in, IBA; ISO; IEA
- Lrrk2 (leucine-rich repeat kinase 2): involved in, IEA; ISO
- Myh7b (myosin, heavy chain 7B, cardiac muscle, beta): involved in, ISO; IEA

Further genes annotated to more specific terms (4):
- Pcp4 (Purkinje cell protein 4)
- Sco1 (SCO1 cytochrome c oxidase assembly protein)
- Egln1 (egl-9 family hypoxia-inducible factor 1)
- Trem2 (triggering receptor expressed on myeloid cells 2)
